PD001392
Homo sapiens, Probes & Drugs

Targets (17):
- ALDH1A1 (aldehyde dehydrogenase 1 family member A1): biochemical pActivity 4.5
- APEX1 (apurinic/apyrimidinic endodeoxyribonuclease 1): biochemical pActivity 6.85
- GRIN1 (glutamate ionotropic receptor NMDA type subunit 1): biochemical pActivity 4.04
- GRIN2A (glutamate ionotropic receptor NMDA type subunit 2A): biochemical pActivity 4.04
- GRIN2B (glutamate ionotropic receptor NMDA type subunit 2B): biochemical pActivity 4.04
- GRIN2C (glutamate ionotropic receptor NMDA type subunit 2C): biochemical pActivity 4.04
- GRIN2D (glutamate ionotropic receptor NMDA type subunit 2D): biochemical pActivity 4.04
- GRIN3A (glutamate ionotropic receptor NMDA type subunit 3A): biochemical pActivity 4.04
- GRIN3B (glutamate ionotropic receptor NMDA type subunit 3B): biochemical pActivity 4.04
- HPGD (15-hydroxyprostaglandin dehydrogenase): biochemical pActivity 4.53
- HSD17B10 (hydroxysteroid 17-beta dehydrogenase 10): biochemical pActivity 4.5
- KDM4E (lysine demethylase 4E): biochemical pActivity 4.65
- KRAS (KRas proto-oncogene, GTPase): biochemical pActivity 5.54
- LMNA (lamin A/C): biochemical pActivity 5.85
- NFKB1 (nuclear factor kappa B subunit 1): biochemical pActivity 5.35
- TDP1 (tyrosyl-DNA phosphodiesterase 1): biochemical pActivity 4.05
- TSHR (thyroid stimulating hormone receptor): biochemical pActivity 5.2
